Organism: Homo sapiens
Source: ChEA3 tissue library, urinary
Content: genes co-expressed with the factor in samples of this tissue

Co-expressed genes (300):
LGALS2, TMT1B, ACP5, CISD3, HAAO, FOLR1, SLC67A1, ASPDH, TM4SF5, ACY3, TMEM120A, ENPP7, FAAH, TST, CLRN3, SCRN2, SDSL, HDHD3, LIME1, SIGIRR, TMEM82, ZGPAT, HSD17B14, TRPV4, GCHFR,
GJB1, TMEM176A, ACOT4, PRAP1, RBP5, SMIM24, DCXR, TMEM150A, ACSF2, LDHD, KHK, CYP27A1, SUSD3, USH1C, ACADS, ABHD14B, ACBD4, HSD17B8, ACOT8, ERICH4, TCN2, MSRA, GHDC, TKFC, NAT8B,
MIOX, BLOC1S1, REEP6, CHST13, EIF4EBP3, TMEM205, APOE, HPN, FBP1, NAGLU, AVP, APOM, MACROD1, RAMP3, PDZK1IP1, AZGP1, AC009014.3, FKBP2, SERPINF2, TMEM86A, SARDH, ASS1, SLC39A5, DEFB1, RENBP,
MSRB1, NAPSA, PDK2, MT1F, RSPH14, PRR5, CRYM, ECHS1, CRYL1, LINC03041, RAB17, DAO, HNF1A, ISOC2, ASB13, GPD1, PRODH2, COX14, LHPP, AKR1A1, SLC34A3, ECHDC3, DHRS12, CIDEB, NAT8,
MCRIP2, OXT, SLC25A42, DHDH, TMEM174, MPND, CLYBL, PTH1R, SLC51B, C16orf86, CBX7, SUSD2, PC, FXYD2, QDPR, ADGRG5, ROGDI, CA4, PARP10, SLC7A9, MT1H, ECH1, SLC22A11, PROC, TRAPPC6A,
SAT2, HNF4A, PEPD, GPT, TOM1, SLC23A1, FABP3, ACAA1, DPEP1, CTSF, CRYBB3, DHRS4L2, TNFSF12, FAM151A, IMPA2, VEGFB, GPRC5C, PROZ, HACL2, SLC28A1, GAMT, IGFBP4, NUCB1, UCN3, FUOM,
DHRS4, ALDH1L1, DECR2, CDHR5, CYB5A, CCS, DPP7, FCGRT, NDUFA2, GSTA1, CDHR2, PAOX, ALDOB, SLC5A11, FN3K, AKR7A3, AKR7A2, SERPINA6, PEX11G, RILP, GGT6, ACY1, KCNK5, SLC22A6, TTC38,
RP11-478H13.4, HPD, RGN, FBXL15, SLC6A13, FTL, CXCL14, DDO, BSCL2, COA3, SURF1, NDUFA3, SLC22A7, CTSA, TINAG, RAB3IL1, GLTPD2, CHMP2A, AZGP1P1, MAOB, AOC1, CALML4, NHERF4, AQP1, TMEM37,
GSTK1, RAB20, PIPOX, ALDH8A1, MGMT, TREH, CLTRN, COX4I2, GPX3, PPP1R16A, AMN, SLC13A2, HEXIM2, GSTA2, SLC7A7, LTC4S, GSDMD, ABCC6, MT1G, HOGA1, SLC34A1, PMM1, UPB1, CES2, NINJ1,
GRHPR, LAMTOR5, DPM3, HGD, C11orf52, NUDT8, PGPEP1, MTHFS, TM6SF2, CRAT, PKLR, SLC39A4, GRINA, PCK2, MT-ND3, AC006033.22, RAB11FIP3, GLYAT, DDC, PHYH, FOLH1B, AQP7, ASL, TAPBPL, MCCD1,
C8orf82, MSRB2, UBXN6, MLXIPL, SLC43A2, THNSL2, DUSP23, OAF, HAO2, SLC22A8, AGMAT, COX8A, ABCC6P2, HYAL1, PCBD1, ALPL, FABP1, ENTPD8, SIRT3, HMGCL, WBP1, GCDH, NDUFB7, CCL15-CCL14, PCYT2,
ALDH4A1, OGDHL, MFSD12, NAPA, AUH, FIS1, SLC5A9, OGDH, RHBDD2, SUCLG1, SLC6A19, MIR1199, NDUFV1, GGACT, TSTD1, ACO2, THY1, ALAD, RIDA, HDAC11, SLC22A12, MUSTN1, SMPD1, SPEF1, RTKN

Transcription factor: NR1H3 (nuclear receptor subfamily 1 group H member 3)
